Na-Ca exchanger/integrin-beta4
Homo sapiens, Harmonizome dataset InterPro Predicted Protein Domain Annotations

Link: https://www.ebi.ac.uk/interpro/entry/IPR003644
Set type: protein domain
Association: protein-protein domain associations by sequence similarity to domain signatures
Measurement: association by computational motif search

Genes (9):
ADGRV1 FRAS1 FREM1 FREM2 FREM3 ITGB4 SLC8A1 SLC8A2 SLC8A3
